Disease: splenic marginal zone lymphoma
Species: Homo sapiens
Database: Alliance of Genome Resources disease annotations
Description: A marginal zone B-cell lymphocyte located in the spleen comprised of B-cells in place of white pulp.
Identifier: DOID:0050750
Synonyms: splenic lymphoma with villous lymphocytes; splenic marginal zone B-cell lymphoma
Parent terms: is a marginal zone lymphoma; is a bone marrow cancer; is a spleen cancer
Evidence codes: IEP expression pattern

Associated genes (1):
- CD79B (CD79b molecule): marker, IEP PMID:10329919
